MAPK cascade
Canis lupus familiaris, Gene Ontology annotations

An intracellular protein kinase cascade containing at least a MAP kinase (MAPK). It starts with the activation of a MAP3K, and the consecutive activation of a MPK2K and a MAPK. The cascade can also contain an additional tier: the upstream MAP4K. The kinases in each tier phosphorylate and activate the kinase in the downstream tier to transmit a signal within a cell.

Identifier: GO:0000165
Synonyms: MAP kinase cascade; MAP kinase kinase kinase cascade; MAPK signal transduction; MAPKKK cascade; mitogen-activated protein kinase cascade
Parent terms: is a intracellular signaling cassette
Child terms with annotated genes: JNK cascade (18); p38MAPK cascade (10); stress-activated MAPK cascade (8); ERK1 and ERK2 cascade (14)
Aspect: biological process
Evidence codes: IBA biological aspect of ancestor; IEA electronic annotation; ISS sequence or structural similarity

Genes annotated directly (1):
- MYC (MYC proto-oncogene, bHLH transcription factor): involved in, ISS

Genes annotated directly: involved in, IEA (56):
MAP3K6, MAP3K20, A0A8I3PNN9, MAP2K3, MAPK4, CCR5, LOC119876011, TLR3, NPR2, A0A8I3SCQ1, MAPK8IP3, MAP2K4, POU4F2, MAP3K15, MAPK12, MAP3K4, AKAP13, KSR1, ZFP36L1, RIPK2, MAP3K11, SCG2, RIPK1, MAP4K2, LRRK2,
KSR2, ARAF, PEA15, SPAG9, MAP4K5, MAPK11, MAPK1, IQGAP1, MAP4K3, MAP3K21, RIPK3, MAP3K7, NLK, ZFP36, A0A8I3NHW4, MAPK13, MAP3K9, MAPK8, MAPK3, MAPK6, MAP3K10, MAPK15, MAPKAPK3, MAPK9, MAP3K14,
EDN1, MAPK7, MAPK10, ATF2, PLVAP, MAP3K5

Genes annotated directly: involved in, IBA (8):
- A0A8I3PRA2
- MAP2K2 (mitogen-activated protein kinase kinase 2)
- MAP2K5 (mitogen-activated protein kinase kinase 5)
- MAP3K1 (mitogen-activated protein kinase kinase kinase 1)
- MAP3K2 (mitogen-activated protein kinase kinase kinase 2)
- MAP3K3 (mitogen-activated protein kinase kinase kinase 3)
- MAP4K4 (mitogen-activated protein kinase kinase kinase kinase 4)
- TAOK2 (TAO kinase 2)

Genes annotated directly: involved in, IBA; IEA (5):
- BRAF (B-Raf proto-oncogene, serine/threonine kinase)
- MAP2K1 (mitogen-activated protein kinase kinase 1)
- MAP2K6 (mitogen-activated protein kinase kinase 6)
- MAP3K8 (mitogen-activated protein kinase kinase kinase 8)
- RAF1 (Raf-1 proto-oncogene, serine/threonine kinase)

Further genes annotated to more specific terms (17):
- CTSH (cathepsin H)
- DAXX (death domain associated protein)
- EGF (epidermal growth factor)
- FGF10 (fibroblast growth factor 10)
- FGF23 (fibroblast growth factor 23)
- HTR2B (5-hydroxytryptamine receptor 2B)
- ITGAV (integrin subunit alpha V)
- KARS1 (lysyl-tRNA synthetase 1)
- MAP2K7 (mitogen-activated protein kinase kinase 7)
- MAP3K12 (mitogen-activated protein kinase kinase kinase 12)
- MAP3K13 (mitogen-activated protein kinase kinase kinase 13)
- MAPK14 (mitogen-activated protein kinase 14)
- MAPK8IP1 (mitogen-activated protein kinase 8 interacting protein 1)
- MAPK8IP2 (mitogen-activated protein kinase 8 interacting protein 2)
- SOX9 (SRY-box transcription factor 9)
- WNK4 (WNK lysine deficient protein kinase 4)
- ZFP36L2 (ZFP36 ring finger protein like 2)
